Organism: Xenopus laevis
Source: Alliance of Genome Resources disease annotations
Evidence codes: IEA electronic annotation

Associated genes (2):
- agpat2.L (1-acylglycerol-3-phosphate O-acyltransferase 2 L homeolog): implicated via orthology, IEA based on AGPAT2 (Hsa)
- agpat2.S (1-acylglycerol-3-phosphate O-acyltransferase 2 S homeolog): implicated via orthology, IEA based on AGPAT2 (Hsa)

Disease: congenital generalized lipodystrophy type 1
A congenital generalized lipodystrophy that has material basis in an autosomal recessive mutation of AGPAT2 on chromosome 9q34.3.
Identifier: DOID:0111135
Synonyms: AGPAT2-related Brunzell syndrome; Berardinelli Seip congenital lipodystrophy type 1; BSCL1; CGL1
Parent terms: is a congenital generalized lipodystrophy
